Gene list: LINC01564
Species: Homo sapiens
Database: Enrichr library lncHUB lncRNA Co-Expression
Set type: genes whose expression correlates most with the named gene across public RNA-seq samples
Resource: https://amp.pharm.mssm.edu/lnchub/

Genes (100):
A1BG, ANGPTL3, SERPINA10, ZNF511-PRAP1, SERPIND1, CPN2, EPHX1, APOC3, ADCY10, PON1, TMEM14A, APOC4-APOC2, ABCG5, PIPOX, RBP4, GCKR, UGT1A6, C8G, SULT1A2, PXMP2, AGXT, PROC, UGT1A5, UGT1A10, FTCD,
ABCC2, ITIH3, APOA2, SLC27A5, GAMT, AKR1B10, PANX2, HAAO, GOLT1A, TFR2, FUOM, MSRB1, UGT1A9, MASP2, ITIH4, C17orf100, F12, C4BPB, ALB, PRAP1, APOM, AADAC, UGT1A4, APOC2, APOH,
UGT1A3, ASGR1, ARG1, ETFB, MLXIPL, IKBKG, ALDH1L1, PLA2G12B, CYP4F11, MST1, PTGR1, UGT2B4, THPO, APCS, NR1I3, TRIM16L, CYP4F3, AKR1C4, CCL16, AKR1C1, CFHR2, NUDT7, FETUB, GLYCTK, APOC4,
SERPINC1, PCYT2, CA5A, CFHR1, HTATIP2, CES1, PECR, AMBP, HGD, TACO1, SMLR1, AKR1C3, MAT1A, HPR, HAO1, RIDA, F2, APOC1, GCLC, UGT1A7, CPB2, OSGIN1, UGT1A8, UGT1A1, ITIH1
